Organism: Homo sapiens
Source: Enrichr library PhenGenI Association 2021
Set type: genes mapped to variants associated with a trait
Resource: https://www.ncbi.nlm.nih.gov/gap/phegeni

Genes (78):
- ACP7 (acid phosphatase 7, tartrate resistant (putative))
- ALDH1A2 (aldehyde dehydrogenase 1 family member A2)
- AQP9 (aquaporin 9)
- ASIC2 (acid sensing ion channel subunit 2)
- ATP1B2 (ATPase Na+/K+ transporting subunit beta 2)
- ATP5PBP4 (ATP synthase peripheral stalk-membrane subunit b pseudogene 4)
- BAIAP2L1 (BAR/IMD domain containing adaptor protein 2 like 1)
- BBOX1 (gamma-butyrobetaine hydroxylase 1)
- CCDC182 (coiled-coil domain containing 182)
- CCDC34 (coiled-coil domain containing 34)
- CCL2 (C-C motif chemokine ligand 2)
- CD68 (CD68 molecule)
- CENPE (centromere protein E)
- CEP83 (centrosomal protein 83)
- CHRDL1 (chordin like 1)
- CRIPTO3 (cripto, EGF-CFC family member 3)
- CYLC2 (cylicin 2)
- CYRIA (CYFIP related Rac1 interactor A)
- DDX3P3 (DEAD-box helicase 3 pseudogene 3)
- DOCK4 (dedicator of cytokinesis 4)
- FBXO27 (F-box protein 27)
- FOXN2 (forkhead box N2)
- FTO (FTO alpha-ketoglutarate dependent dioxygenase)
- GCKR (glucokinase regulator)
- IGF1R (insulin like growth factor 1 receptor)
- JMJD1C (jumonji domain containing 1C)
- LINC00395 (long independently transcribed non-coding RNA 395)
- LINC00702 (long independently transcribed non-coding RNA 702)
- LINC00924 (long independently transcribed non-coding RNA 924)
- LOC102724164
- LOC102724596
- MEF2C-AS1 (MEF2C antisense RNA 1)
- MIR1202 (microRNA 1202)
- MIR3660 (microRNA 3660)
- MIR6078 (microRNA 6078)
- MPDU1 (mannose-P-dolichol utilization defect 1)
- MTERF4 (mitochondrial transcription termination factor 4)
- NDE1P1 (nudE neurodevelopment protein 1 pseudogene 1)
- NMNAT1P2 (NMNAT1 pseudogene 2)
- NOX3 (NADPH oxidase 3)
- NR2F2-AS1 (NR2F2 antisense RNA 1)
- OSBPL1A (oxysterol binding protein like 1A)
- PA2G4P2 (proliferation-associated 2G4 pseudogene 2)
- PDE1C (phosphodiesterase 1C)
- POLR2A (RNA polymerase II subunit A)
- PPP1R21 (protein phosphatase 1 regulatory subunit 21)
- PRMT6 (protein arginine methyltransferase 6)
- PRR16 (proline rich 16)
- RNA5SP291 (RNA, 5S ribosomal pseudogene 291)
- RNA5SP438 (RNA, 5S ribosomal pseudogene 438)
- RNA5SP63 (RNA, 5S ribosomal pseudogene 63)
- RNU7-51P (RNA, U7 small nuclear 51 pseudogene)
- ROBO2 (roundabout guidance receptor 2)
- RPL21P80 (ribosomal protein L21 pseudogene 80)
- RPL32P28 (ribosomal protein L32 pseudogene 28)
- RPS26P51 (ribosomal protein S26 pseudogene 51)
- RPSAP47 (ribosomal protein SA pseudogene 47)
- SAT2 (spermidine/spermine N1-acetyltransferase family member 2)
- SESTD1 (SEC14 and spectrin domain containing 1)
- SHBG (sex hormone binding globulin)
- SLCO1B1 (solute carrier organic anion transporter family member 1B1)
- SMPDL3A (sphingomyelin phosphodiesterase acid like 3A)
- SNED1 (sushi, nidogen and EGF like domains 1)
- SNORD3P3 (small nucleolar RNA, C/D box 3 pseudogene 3)
- SOX15 (SRY-box transcription factor 15)
- SPTLC3 (serine palmitoyltransferase long chain base subunit 3)
- SV2C (synaptic vesicle glycoprotein 2C)
- TMEM114 (transmembrane protein 114)
- TNFSF12 (TNF superfamily member 12)
- TNFSF12-TNFSF13 (TNFSF12-TNFSF13 readthrough)
- TP53 (tumor protein p53)
- TTC39C (tetratricopeptide repeat domain 39C)
- UBQLN4P2 (ubiquilin 4 pseudogene 2)
- UGT2B10 (UDP glucuronosyltransferase family 2 member B10)
- UGT2B15 (UDP glucuronosyltransferase family 2 member B15)
- UNC5D (unc-5 netrin receptor D)
- WDR11-DT (WDR11 divergent transcript)
- ZBTB10 (zinc finger and BTB domain containing 10)

Set: Sex Hormone-Binding Globulin
